cellular response to high density lipoprotein particle stimulus
Macaca mulatta, Gene Ontology annotations

Any process that results in a change in state or activity of a cell (in terms of movement, secretion, enzyme production, gene expression, etc.) as a result of a high density lipoprotein particle stimulus.

Identifier: GO:0071403
Synonyms: cellular response to high-density lipoprotein particle stimulus
Parent terms: is a cellular response to lipoprotein particle stimulus
Child terms with annotated genes: high density lipoprotein particle mediated signaling (1)
Aspect: biological process
Evidence codes: IEA electronic annotation

Genes annotated directly (3):
- ABCG1 (ATP binding cassette subfamily G member 1): involved in, IEA
- ABCG4 (ATP binding cassette subfamily G member 4): involved in, IEA
- ADAM17 (ADAM metallopeptidase domain 17): involved in, IEA

Further genes annotated to more specific terms (1):
- SCARB1 (scavenger receptor class B member 1)
